Relations of Homo sapiens ITIH2 in curated interaction databases, through Pathway Commons

ITIH2 interacts with AGPAT1 (BioGRID) [PMID 33961781]; ANGPTL4 (IntAct/BioGRID) [PMID 28514442]; ASPN (BioGRID) [PMID 33961781]; ATP5F1C (IntAct/BioGRID/HPRD) [PMID 16169070]; B3GNT7 (BioGRID) [PMID 33961781]; B4GALT4 (BioGRID) [PMID 33961781]; CCR1 (BioGRID) [PMID 33961781]; CDK11A (IntAct/BioGRID) [PMID 32707033]; CEACAM21 (IntAct/BioGRID) [PMID 26186194, 28514442, 33961781]; CEACAM8 (BioGRID) [PMID 33961781]; CFTR (IntAct/BioGRID) [PMID 26618866]; CMA1 (BioGRID) [PMID 33961781]; CRLF1 (BioGRID) [PMID 33961781]; CST8 (BioGRID) [PMID 33961781]; CSTL1 (BioGRID) [PMID 33961781]; CUL4A (BioGRID) [PMID 32235678]; DCN (BioGRID) [PMID 33961781]; DCUN1D4 (BioGRID) [PMID 33961781]; DDR1 (BioGRID) [PMID 33961781]; DISC1 (IntAct) [PMID 31413325]; DKKL1 (IntAct/BioGRID) [PMID 28514442, 33961781]; DPP6 (BioGRID) [PMID 33961781]; DTX3 (BioGRID) [PMID 33403043]; EGFR (IntAct/BioGRID) [PMID 23956138, 35384245]; ELANE (BioGRID) [PMID 33961781].
ITIH2 interacts with ERP44 (BioGRID) [PMID 33961781]; ESR2 (BioGRID) [PMID 29509190]; FAM20C (IntAct) [PMID 22582013]; FAM234A (BioGRID) [PMID 33961781]; FCER1A (HPRD) [PMID 10917520]; FCGR1A (IntAct/BioGRID) [PMID 28514442, 33961781]; FGF10 (IntAct/BioGRID) [PMID 26186194, 28514442, 33961781]; FGF4 (BioGRID) [PMID 33961781]; FN1 (BioGRID) [PMID 23750785]; FOXO1 (BioGRID) [PMID 36964488]; GALP (BioGRID) [PMID 33961781]; GDPD1 (IntAct/BioGRID) [PMID 26186194, 28514442, 33961781]; GNG8 (BioGRID) [PMID 33961781]; H3C1 (IntAct/BioGRID) [PMID 29568061]; H3C10 (IntAct/BioGRID) [PMID 29568061]; H3C11 (IntAct/BioGRID) [PMID 29568061]; H3C12 (IntAct/BioGRID) [PMID 29568061]; H3C2 (IntAct/BioGRID) [PMID 29568061]; H3C3 (IntAct/BioGRID) [PMID 29568061]; H3C4 (IntAct/BioGRID) [PMID 29568061]; H3C6 (IntAct/BioGRID) [PMID 29568061]; H3C7 (IntAct/BioGRID) [PMID 29568061]; H3C8 (IntAct/BioGRID) [PMID 29568061]; HS3ST4 (BioGRID) [PMID 33961781]; ITGA8 (BioGRID) [PMID 33961781].
ITIH2 interacts with KERA (BioGRID) [PMID 33961781]; KLK10 (BioGRID) [PMID 33961781]; KLRG2 (BioGRID) [PMID 33961781]; KRT35 (BioGRID) [PMID 33961781]; LAG3 (BioGRID) [PMID 33961781]; LECT2 (BioGRID) [PMID 33961781]; LIPG (IntAct/BioGRID) [PMID 28514442]; LIPH (BioGRID) [PMID 33961781]; LRRC4C (BioGRID) [PMID 33961781]; MAPT (IntAct) [PMID 26402096, 32812023, 35063084]; MATN2 (BioGRID) [PMID 33961781]; MFNG (BioGRID) [PMID 33961781]; MMP10 (BioGRID) [PMID 33961781]; NOG (BioGRID) [PMID 33961781]; NXPH2 (BioGRID) [PMID 26186194, 33961781]; OPTC (BioGRID) [PMID 33961781]; OR52B2 (BioGRID) [PMID 33961781]; P2RX6 (BioGRID) [PMID 33961781]; PCSK1 (BioGRID) [PMID 33961781]; PDGFRL (BioGRID) [PMID 33961781]; PDILT (BioGRID) [PMID 33961781]; PHF11 (BioGRID) [PMID 33961781]; PMCH (BioGRID) [PMID 33961781]; PRKN (BioGRID) [PMID 35256949]; PTX3 (BioGRID) [PMID 33961781].
ITIH2 interacts with RAF1 (BioGRID) [PMID 36244648]; RHBDD1 (BioGRID) [PMID 33961781]; RLN1 (BioGRID) [PMID 33961781]; RYK (BioGRID) [PMID 33961781]; SARAF (BioGRID) [PMID 33961781]; SCGB1D1 (BioGRID) [PMID 33961781]; SCPEP1 (BioGRID) [PMID 33961781]; SPINT2 (BioGRID) [PMID 8601712]; SPSB2 (BioGRID) [PMID 33961781]; SPSB4 (BioGRID) [PMID 33961781]; TAC3 (BioGRID) [PMID 33961781]; TNF (BioGRID) [PMID 26186194, 33961781]; TNFAIP6 (BioGRID) [PMID 33961781]; UBE2U (BioGRID) [PMID 33961781]; UBR7 (BioGRID) [PMID 29511261]; UGGT2 (IntAct/BioGRID) [PMID 28514442]; UPK2 (BioGRID) [PMID 33961781]; WDR5 (BioGRID) [PMID 33022573]; ZG16B (IntAct/BioGRID) [PMID 28514442, 33961781]; ZRANB1 (BioGRID) [PMID 35944360].